JADE1 (Homo sapiens): relations recorded in MSigDB transcription factor motif sets

JADE1 has its expression controlled by CREB1; DBP; E2F1; E2F4; E4F1; ELK1; FOXA1; FOXO4; GATA3; GCM1; GTF3A; HIF1A; HNF1A; HOXA4; LEF1; LMO2; MAFG; MAX; MAZ; MEF2A; MIF; MYB; MYC; MYCN; MYOD1.
JADE1 has its expression controlled by NF1; NFE2L1; NHLH1; PAX2; PAX4; PITX2; RB1; SMAD1; SP1; STAT5A; STAT6; TAL1; TCF3; TCF4; TEAD1; TFAP2A; TFDP1; TFDP2; TLX2; VSX1; XBP1; ZEB1.